MAFF (MAF bZIP transcription factor F)
Homo sapiens, ChEA3 tissue library, other lower GI

Content: genes co-expressed with the factor in samples of this tissue

Co-expressed genes (300):
IER3 TSPAN1 CEBPD SH2D3A DPP9 GPAA1P2 LRRFIP1 PRRG3 PPP1R13L PLAAT3 IRX3 SLPI C2CD4B KRT7 DUSP23 UCP2 SERINC2 RPS6KA2 TSPAN15 ZMYND8 BACE2 LTBR GPAA1P1 MT2A HEBP2
PNPT1 APOL1 CICP27 NHERF2 LIMS4 CASZ1 WHAMM NFKBID NCALD EDN1 SLC16A3 CMTM7 HOXB6 CLCF1 ARHGAP8 ORMDL2 CLDN3 SYTL3 SELENOS CDA CD200 LARP1B FAM131A CDK2AP2 AP2A2
CRIP2 SLC35E1 TNFAIP2 KLF6 ICA1 ZC3H12A CLIP1 GBP1P1 CUEDC1 SLC30A2 RP11-566K19.12 EFNA1 SFN BICDL2 SYNGR2 E2F3P2 CNKSR1 MT1M SH2D4A HNF1B TMC4 OPA3 PAX8 DEPP1 KLK11
C4BPA CXCL14 AC019109.1 DNAAF1 C11orf52 SMARCA4 AC004019.10 HOXB7 CAPS MT1G MAGIX AC073065.3 ATG9B GAST GPX1 ISG20 LIMS3 ICOSLG SLC25A35 PILRB SMIM22 ID1 MEMO1 CLPTM1L MFAP5
GIGYF2 SVIP MIDN TECPR1 UPF2 SLC35E3 AP1M2 PSD4 NMT1 METTL21A GALE ANKRD55 PAX2 PALM3 ACKR1 SNX29 RP11-435I10.4 MAP7 C5AR2 DHRS3 DSTN IFT54 SYAP1 RHEX PLPP2
TSLIG3C FOXP1 NPIPB3 CDK11A MFSD12 LIMK2 ATF3 PPP1R15A BAIAP3 RASEF ANKLE2 R3HDM4 B4GALNT3 PER2 ANKRD11 CPTP NUPR1 ZNF556 CDCP1 ZRSR2 UNC93B1 TRIM73 SLC25A39 MT1E ABCA7
CTRC ABHD11 MPHOSPH8 CDHR4 TMEM134 CLDN4 PLXNA3 DIPK1B NARF DYNC1I2 PACS2 ATP5ME RALBP1 STXBP2 GPRC5C ZNF688 DYNC2I1 RP11-231C14.4 ADGRF1 MUC1 SYNE4 CASTOR1 DDX27 ARHGEF35 TRIM72
SPRYD4 LRTOMT GATD1 NOXA1 RP11-1223D19.1 FBXW4 PFKP KLHDC4 C19orf33 PRR34 MT1H FOXH1 EXPH5 C6orf141 EIF5B SCRG1 RP5-1187M17.10 DBNDD1 RAD9A CRIP1 MTRNR2L4 BTBD7P1 MOBP YIPF4 DOCK8-AS1
SNX22 GJB1 KCNJ14 MT1F FXYD3 FTLP6 CFAP276 HAGH PEDS1 TPPP3 B3GALT4 ZNF321P YBX3 DENND6B MTATP6P1 PLAAT4 HINFP VAMP8 AC025335.1 RAPGEF3 USP4 PCED1B ECSCR RNASE1 MKNK2
AC110926.4 LYPLA2 CCL14 GARRE1 MRNIP MIF HOXB5 AP1M1 SH3GLB2 ECI1 PLEKHM1 ARPC1B FRMPD1 IGHMBP2 TUBA4A ARSD RP11-680E19.1 CD28 TARM1 KIF12 BTNL9 PHACTR4 GGA1 RASSF7 PTPN6
EPS8L1 HNRNPM VMAC TMPRSS4 INHBB SNRNP35 MRPL41 LLGL2 MUC20 POMGNT1 GADD45GIP1 AC069542.1 TNFSF10 ZDHHC24 FOXA2 COMP SLAMF6 POLR2J3 EIF1 ANKRD20A1 CEP104 RAB4B TMPRSS13 PERM1 RALY
DUSP28 GIPC1 BRD4 KDM4B S100A1 C15orf40 TANGO2 CHST12 CABP4 LRRD1 CSTB KCNJ5 GPR12 GOLGA2 P2RX5-TAX1BP3 INPP5K DNAJB13 IFI27 CCL16 TIPE1 FAM177A1 S100A11 JUND PLCB4 IL6R
